cellular response to DNA damage stimulus (GO:0006974)
Drosophila melanogaster, FlyEnrichr library GO Biological Process 2018

Set type: genes annotated to a Gene Ontology biological process

Genes (92):
Mnn1 Rel RfC4 Spf45 PolE1 CkIalpha rpr PNKP Set8 gkt PhKgamma Rad17 Fancl CG8142 CG5181 mh Rad9 Ctf4 Ubc6 mus304 hyd spn-A mei-41 nonC CG9578
Marcal1 Xpd 14-3-3epsilon Xrcc2 PolE4 tim spn-B tefu RecQ4 SMC5 Mat1 SMC6 Utx p53 Rad51D pic PolQ timeout CG42374 Rad1 Snr1 flfl CG9286 Ino80 Rbf
hid Nse4 gpp Nt5c qjt mTor Msh6 Fancm PolD3 kin17 MAGE Fancd2 nbs okr Debcl RfC38 Uba1 pds5 mus81 Nse1 Nipped-A RpS3 Buffy Fen1 Caf1-55
HERC2 Blm Brca2 RecQ5 Chrac-14 mus312 cerv RPA1 grp lok Gen Tfb1 ctrip RfC3 Dp mof mei-9
